Organism: Homo sapiens
Source: Enrichr library PFOCR Pathways 2023
Set type: genes read from a pathway figure of a published paper
Resource: https://pfocr.wikipathways.org/

Genes (9):
- BAX (BCL2 associated X, apoptosis regulator)
- G6PD (glucose-6-phosphate dehydrogenase)
- G6PDX
- GSR (glutathione-disulfide reductase)
- HK2 (hexokinase 2)
- SDHA (succinate dehydrogenase complex flavoprotein subunit A)
- SDHB (succinate dehydrogenase complex iron sulfur subunit B)
- SDHC (succinate dehydrogenase complex subunit C)
- SDHD (succinate dehydrogenase complex subunit D)

Gene set: PMC7696079 F2
Study: PMC7696079
